microRNA set: GO0000038 very long chain fatty acid metabolic process
Species: Mus musculus
Database: miEAA, miRWalk GO mature

microRNAs (5):
- mmu-miR-149-5p
- mmu-miR-181a-5p
- mmu-miR-297a-5p
- mmu-miR-7b-5p
- mmu-miR-9-5p
